Organism: Mus musculus
Source: Alliance of Genome Resources curated wild-type expression
Aspect: anatomical structure

Genes expressed here (5):
- Erg (ETS transcription factor): (TS17, RNA in situ) PMID:10704859
- Gbx1 (gastrulation brain homeobox 1): (TS17, RNA in situ) PMID:12799077
- Gdnf (glial cell line derived neurotrophic factor): (TS17, RNA in situ) PMID:11731455
- Itgb1 (integrin beta 1 (fibronectin receptor beta)): (TS17, immunohistochemistry) PMID:10079228
- Prdm1 (PR domain containing 1, with ZNF domain): (TS16, immunohistochemistry) PMID:12204275

Structure: gonad primordium mesenchyme
Identifier: EMAPA:16858
Parent terms: is a genitourinary system mesenchyme; part of gonad primordium
